3-mercaptopyruvate sulfurtransferase activity
Gallus gallus, Gene Ontology annotations

Catalysis of the reaction: 2-oxo-3-sulfanylpropanoate + [thioredoxin]-dithiol = [thioredoxin]-disulfide + hydrogen sulfide + pyruvate + H+. Note that 2-oxo-3-sulfanylpropanoate is also known as 3-mercaptopyruvate.

Identifier: GO:0016784
Synonyms: 3-mercaptopyruvate sulphurtransferase activity; mercaptopyruvate sulfurtransferase activity
Parent terms: is a sulfurtransferase activity
Aspect: molecular function
Evidence codes: IBA biological aspect of ancestor; IEA electronic annotation

Genes annotated directly (1):
- MPST (mercaptopyruvate sulfurtransferase): enables, IBA; IEA
